# GO0070245 positive regulation of thymocyte apoptotic process

Organism: Mus musculus
Source: miEAA, miRWalk GO mature

microRNAs (1):
- mmu-miR-29b-3p
